Organism: Bos taurus
Source: Gene Ontology annotations
Aspect: cellular component
Evidence codes: IEA electronic annotation

Genes annotated directly (1):
- EEA1 (early endosome antigen 1): located in, IEA

GO term: axonal spine
A spine that originates from the axon, usually from the initial segment.
Identifier: GO:0044308
Synonyms: axon spine
Parent terms: is a neuron spine; part of axon
